CCDC115-CDG
Homo sapiens, Orphanet rare diseases and associated genes

A rare congenital disorder of glycosylation characterized by infantile onset of hepatosplenomegaly, progressive liver failure, hypotonia, and global developmental delay. Mild dysmorphic features and seizures have also been reported. Laboratory abnormalities include elevated liver enzymes, mild hypercholesterolemia, and low serum ceruloplasmin.

Identifier: ORPHA:468684
Parent terms: is a Disorder of multiple glycosylation; is a Rare hypercholesterolemia

Associated genes (1):
- VMA22 (vacuolar ATPase assembly factor VMA22): disease-causing germline mutation(s) (loss of function), PMID:26833332
